glucosamine kinase activity
Homo sapiens, Gene Ontology annotations

Catalysis of the reaction: ATP + D-glucosamine = ADP + D-glucosamine 6-phosphate + H+.

Identifier: GO:0047931
Parent terms: is a kinase activity; is a phosphotransferase activity, alcohol group as acceptor
Aspect: molecular function
Evidence codes: EXP inferred from experiment; IEA electronic annotation

Genes annotated directly (1):
- HK1 (hexokinase 1): enables, EXP PMID:27374331; IEA
